Gene list: abnormality of refraction
Species: Homo sapiens
Database: Harmonizome dataset HPO Gene-Disease Associations
Description: An abnormality in the process of focusing of light by the eye in order to produce a sharp image on the retina. (Human Phenotype Ontology, HP_0000539)
Link: http://compbio.charite.de/hpoweb/showterm?id=HP:0000539
Set type: phenotype
Association: gene-phenotype associations by mapping disease genes to disease phenotypes
Measurement: association by data aggregation

Genes (272):
ABCC6, ACOX1, ACSL4, ADAMTS10, ADAMTS2, ADAMTSL4, ADGRV1, AGK, AKT1, ALDH18A1, ALDH3A2, AMMECR1, ANKRD11, ANTXR1, ARL6, ASXL1, ATP6V0A2, ATRX, B3GALNT2, B3GALT6, B3GAT3, B3GLCT, BAZ1B, BBS1, BBS10,
BBS12, BBS2, BBS4, BBS5, BBS7, BBS9, BEST1, BFSP2, BMP4, BRAF, BRCA2, BRIP1, BTD, C12orf57, CACNA1F, CANT1, CASK, CBS, CC2D2A, CCNQ, CDH23, CDKL5, CEP290, CHM, CHMP1A,
CHRDL1, CHST14, CIB2, CLDN16, CLDN19, CLIP2, CLRN1, CNGB3, COL11A1, COL18A1, COL1A1, COL2A1, COL4A3, COL4A4, COL4A5, COL5A1, COL5A2, COL9A1, COL9A2, COL9A3, COX7B, CRB1, CREBBP, CRYAA, CRYBA2,
CRYBA4, CRYBB1, CRYBB2, CRYGC, CRYGD, CTCF, ELN, ELOVL4, ELP1, EPHA2, ERBB3, ERCC4, ERCC6, ERCC8, FAM111A, FANCA, FANCB, FANCC, FANCD2, FANCE, FANCF, FANCG, FANCI, FANCL, FANCM,
FBN1, FBN2, FGD1, FGF3, FKBP14, FKRP, FKTN, FLII, FOXL2, GABRD, GJA1, GJA8, GJC2, GMPPB, GNPTAB, GNPTG, GPR143, GRM6, GTF2I, GTF2IRD1, HARS1, HDAC8, HSPG2, IFT122, IFT27,
IFT43, IRX5, JAG1, KANSL1, KCNAB2, KCNE5, KCNV2, KDM5C, KERA, KIF11, KLLN, KRAS, LAMA1, LAMB2, LARGE1, LCA5, LIG4, LIMK1, LRIT3, LRP2, LTBP2, LZTFL1, MAF, MAGEL2, MAP2K1,
MAP2K2, MBD5, MBTPS2, MECP2, MFRP, MIR184, MITF, MKKS, MKS1, MSX2, MT-TS2, MYO5A, MYO7A, MYOC, NBAS, NDN, NIPBL, NMNAT1, NOG, NOTCH2, NRAS, NSD1, NSUN2, NT5C2, NYX,
OAT, OPN1LW, OPN1MW, OPTN, P3H2, PALB2, PAX2, PCDH15, PCNT, PCYT1A, PDZD7, PIEZO2, PIGT, PIK3CA, PIK3R1, PLOD1, PLOD3, POMGNT1, POMT1, POMT2, PQBP1, PRDM16, PRDM5, PTEN, PTPN11,
RAB28, RAB40AL, RAD21, RAD50, RAD51C, RAI1, RECQL4, RFC2, RMRP, RP2, RPE65, RPGR, RPGRIP1, SAT1, SCO2, SDHB, SDHC, SDHD, SH2B1, SIM1, SKI, SLC12A6, SLC25A4, SLC2A10, SLC39A5,
SLC6A8, SLCO5A1, SLITRK6, SLX4, SMAD4, SMARCAL1, SMC1A, SMC3, SMS, SNRPN, SOBP, SRCAP, SULF1, TBC1D24, TBC1D7, TBCE, TBL2, TCF4, TEAD1, TFAP2A, TFAP2B, THOC6, TIMM8A, TMEM98, TRAPPC11,
TRIM32, TRIM37, TRPM1, TRPV4, TTC8, TULP1, TYR, UBE3A, UBE3B, USH1C, USH1G, USH2A, VCAN, VPS13B, VSX1, WDPCP, WDR19, WDR35, WHRN, ZNF469, ZNF644, ZSWIM6
